ITGAX (Homo sapiens): relations recorded in curated interaction databases

ITGAX interacts with ATF2 (BIND) [PMID 15546613]; C3 (BioGRID/HPRD) [PMID 4062888, 7512600]; E2F4 (BIND) [PMID 11799067, 15525513, 15782160]; ESR1 (BIND) [PMID 15345050]; FCER2 (HPRD) [PMID 7621072]; H3-4 (BIND) [PMID 16025112]; ITGB2 (IntAct/DIP/HPRD) [PMID 11937543, 20033057, 20679211]; JAM3 (HPRD) [PMID 12208882]; JUN (BIND) [PMID 15546613]; MIA3 (BioGRID) [PMID 17726152]; NHLRC2 (BioGRID) [PMID 30397336]; POLR2A (BIND) [PMID 15899964]; RBL2 (BIND) [PMID 15525513]; SP1 (BIND) [PMID 3040262]; TAF1 (BIND) [PMID 15899964, 15988478]; TFAP2A (BIND) [PMID 3040262]; YBX1 (BIND) [PMID 15750632]; ZEB1 (BIND) [PMID 15674322].
ITGAX is in a complex with ITGB2 (IntAct) [PMID 12297042, 14681455, 19693543].